# neutral amino acid transport

Organism: Macaca mulatta
Source: Gene Ontology annotations
Aspect: biological process
Evidence codes: IBA biological aspect of ancestor; IEA electronic annotation

The directed movement of neutral amino acids, amino acids with no net charge, into, out of or within a cell, or between cells, by means of some agent such as a transporter or pore.

Genes annotated directly (5):
- SLC7A8 (solute carrier family 7 member 8): involved in, IBA; IEA
- SLC7A5 (solute carrier family 7 member 5): involved in, IBA; IEA
- SLC43A2 (solute carrier family 43 member 2): involved in, IBA
- SLC43A1 (solute carrier family 43 member 1): involved in, IBA; IEA
- SLC6A19 (solute carrier family 6 member 19): involved in, IBA

Genes annotated directly: involved in, IEA (13):
SLC38A5 SLC38A4 SLC7A10 SLC1A7 SLC1A3 SLC1A5 SLC7A9 SLC6A18 SLC1A6 SLC7A6 SLC1A2 SLC38A2 SLC6A15

Further genes annotated to more specific terms (30):
- SLC6A9 (solute carrier family 6 member 9)
- SFXN3 (sideroflexin 3)
- SLC7A11 (solute carrier family 7 member 11)
- CTNS (cystinosin, lysosomal cystine transporter)
- SLC32A1 (solute carrier family 32 member 1)
- SLC38A6 (solute carrier family 38 member 6)
- SLC6A7 (solute carrier family 6 member 7)
- SLC6A20 (solute carrier family 6 member 20)
- SLC3A2 (solute carrier family 3 member 2)
- LLGL2 (LLGL scribble cell polarity complex component 2)
- SLC36A3 (solute carrier family 36 member 3)
- SLC1A4 (solute carrier family 1 member 4)
- SLC38A3 (solute carrier family 38 member 3)
- SLC36A1 (solute carrier family 36 member 1)
- SLC25A38 (solute carrier family 25 member 38)
- SLC38A9 (solute carrier family 38 member 9)
- SLC38A7 (solute carrier family 38 member 7)
- SLC6A5 (solute carrier family 6 member 5)
- SLC7A7 (solute carrier family 7 member 7)
- SLC6A6 (solute carrier family 6 member 6)
- SLC36A2 (solute carrier family 36 member 2)
- MFSD12 (major facilitator superfamily domain containing 12)
- SLC1A1 (solute carrier family 1 member 1)
- SLC6A14 (solute carrier family 6 member 14)
- SLC3A1 (solute carrier family 3 member 1)
- SLC38A1 (solute carrier family 38 member 1)
- SLC6A17 (solute carrier family 6 member 17)
- SFXN1 (sideroflexin 1)
- SLC7A4 (solute carrier family 7 member 4)
- SLC36A4 (solute carrier family 36 member 4)

Identifier: GO:0015804
Parent terms: is a amino acid transport
Child terms with annotated genes: beta-alanine transport (1); asparagine transport (3); L-glutamine transport (8); L-cystine transport (5); glycine transport (14); isoleucine transport (4); L-leucine transport (11); proline transport (9); threonine transport (1); valine transport (4); alanine transport (16); serine transport (5); L-cysteine transport (2)
